SERPINA12 (Homo sapiens): relations recorded in curated interaction databases

SERPINA12 interacts with ADGRV1 (IntAct/BioGRID) [PMID 28514442, 33961781]; AHDC1 (BioGRID) [PMID 33961781]; ALDH3A1 (BioGRID) [PMID 33961781]; APIP (BioGRID) [PMID 33961781]; ASPH (IntAct/BioGRID) [PMID 28514442]; ATP6AP2 (BioGRID) [PMID 33961781]; BEX5 (BioGRID) [PMID 33961781]; BRAF (BioGRID) [PMID 28514442, 33961781]; C1orf146 (BioGRID) [PMID 33961781]; CCNC (BioGRID) [PMID 33961781]; CD68 (BioGRID) [PMID 33961781]; CEP15 (BioGRID) [PMID 33961781]; CFAP298 (IntAct/BioGRID) [PMID 26186194, 28514442, 33961781]; CFAP77 (BioGRID) [PMID 33961781]; CHST10 (BioGRID) [PMID 33961781]; CIDEA (IntAct/BioGRID) [PMID 26186194, 28514442, 33961781]; CUL1 (IntAct/BioGRID) [PMID 28514442, 33961781]; DENND1B (IntAct/BioGRID) [PMID 26186194, 28514442, 33961781]; DIPK2A (BioGRID) [PMID 33961781]; DTL (BioGRID) [PMID 33961781]; DYNC1H1 (BioGRID) [PMID 33961781]; E2F6 (BioGRID) [PMID 33961781]; EHBP1 (BioGRID) [PMID 33961781]; EPHX4 (BioGRID) [PMID 33961781]; EVA1C (BioGRID) [PMID 33961781].
SERPINA12 interacts with FANCD2 (BioGRID) [PMID 31180492]; FANCG (BioGRID) [PMID 33961781]; FCF1 (IntAct/BioGRID) [PMID 28514442, 33961781]; FOXJ3 (BioGRID) [PMID 33961781]; FTH1 (IntAct/BioGRID) [PMID 28514442, 33961781]; GALNT9 (BioGRID) [PMID 33961781]; GLYR1 (IntAct/BioGRID) [PMID 26186194, 28514442, 33961781]; GMCL1 (IntAct/BioGRID) [PMID 26186194, 28514442, 33961781]; HES4 (BioGRID) [PMID 33961781]; HEY2 (BioGRID) [PMID 33961781]; HSPA8 (BioGRID) [PMID 32687490]; IFNA4 (BioGRID) [PMID 33961781]; ITGA2 (IntAct/BioGRID) [PMID 28514442, 33961781]; KIAA0319L (IntAct/BioGRID) [PMID 28514442]; KIAA1549 (IntAct/BioGRID) [PMID 28514442, 33961781]; KIR3DS1 (IntAct/BioGRID) [PMID 26186194, 28514442, 33961781]; LAMB1 (IntAct/BioGRID) [PMID 28514442, 33961781]; LRP5 (IntAct/BioGRID) [PMID 28514442, 33961781]; LRRC10 (BioGRID) [PMID 33961781]; MIA2 (IntAct/BioGRID) [PMID 28514442, 33961781]; MIA3 (IntAct/BioGRID) [PMID 28514442, 33961781]; MLLT1 (BioGRID) [PMID 33961781]; MOGAT3 (BioGRID) [PMID 33961781]; MPG (BioGRID) [PMID 23537643]; MYCBPAP (BioGRID) [PMID 33961781].
SERPINA12 interacts with NDUFS5 (BioGRID) [PMID 33961781]; NECTIN2 (IntAct/BioGRID) [PMID 28514442, 33961781]; NFATC4 (BioGRID) [PMID 33961781]; NHLRC2 (BioGRID) [PMID 31594818]; NONO (IntAct/BioGRID) [PMID 28514442, 33961781]; PCOLCE2 (BioGRID) [PMID 33961781]; PHF8 (BioGRID) [PMID 33961781]; PI4KA (IntAct/BioGRID) [PMID 28514442]; PI4KAP1 (BioGRID) [PMID 33961781]; PLCZ1 (IntAct/BioGRID) [PMID 26186194, 28514442, 33961781]; PLK2 (IntAct/BioGRID) [PMID 26186194, 28514442, 33961781]; PNPT1 (IntAct/BioGRID) [PMID 28514442, 33961781]; POLR2L (BioGRID) [PMID 33961781]; PRKAB2 (BioGRID) [PMID 31900314]; PRSS16 (BioGRID) [PMID 33961781]; PTPRG (IntAct/BioGRID) [PMID 28514442, 33961781]; RANBP9 (BioGRID) [PMID 34383978]; RBFOX1 (IntAct/BioGRID) [PMID 28514442, 33961781]; RCAN2 (BioGRID) [PMID 26186194]; RPS19BP1 (BioGRID) [PMID 33961781]; SARAF (BioGRID) [PMID 33961781]; SEC22C (IntAct/BioGRID) [PMID 26186194, 28514442, 33961781]; SELENOF (BioGRID) [PMID 33961781]; SEZ6L2 (IntAct/BioGRID) [PMID 28514442, 33961781]; SFR1 (BioGRID) [PMID 33961781].
SERPINA12 interacts with SOX2 (BioGRID) [PMID 34732716]; ST8SIA1 (BioGRID) [PMID 33961781]; STX17 (BioGRID) [PMID 33961781]; SUSD5 (IntAct/BioGRID) [PMID 28514442, 33961781]; TCTN3 (IntAct/BioGRID) [PMID 26186194, 28514442]; TEFM (BioGRID) [PMID 33961781]; TENM3 (IntAct/BioGRID) [PMID 28514442, 33961781]; THAP4 (BioGRID) [PMID 33961781]; TMCO3 (BioGRID) [PMID 33961781]; TMPRSS11E (BioGRID) [PMID 33961781]; TNFAIP3 (BioGRID) [PMID 33961781]; TOX4 (IntAct/BioGRID) [PMID 28514442, 33961781]; TRIM41 (BioGRID) [PMID 33961781]; TSPAN6 (IntAct/BioGRID) [PMID 28514442, 33961781]; TSPAN8 (BioGRID) [PMID 33961781]; TXNDC15 (IntAct/BioGRID) [PMID 28514442, 33961781]; VAV1 (IntAct/BioGRID) [PMID 28514442, 33961781]; VWA3B (BioGRID) [PMID 33961781]; WDR75 (IntAct/BioGRID) [PMID 28514442, 33961781]; XIAP (BioGRID) [PMID 36243803]; ZC3HC1 (BioGRID) [PMID 33961781]; ZDHHC19 (BioGRID) [PMID 33961781]; ZNF154 (BioGRID) [PMID 33961781]; ZSCAN12 (IntAct/BioGRID) [PMID 28514442, 33961781].